Gene list: PMC8264799-DataSheet 1.Docx-0-Up Regulated Genes 1
Species: Homo sapiens
Database: Enrichr library Rummagene signatures
Study: PMC8264799
Set type: gene sets mined from supplementary tables of open-access papers
Resource: https://rummagene.com/

Labelled up (21):
- ALCAM (activated leukocyte cell adhesion molecule)
- CA1 (carbonic anhydrase 1)
- COL1A1 (collagen type I alpha 1 chain)
- COL6A3 (collagen type VI alpha 3 chain)
- DDR2 (discoidin domain receptor tyrosine kinase 2)
- ETS1 (ETS proto-oncogene 1, transcription factor)
- ETS2 (ETS proto-oncogene 2, transcription factor)
- FBN1 (fibrillin 1)
- FLI1 (Fli-1 proto-oncogene, ETS transcription factor)
- HBEGF (heparin binding EGF like growth factor)
- IGFBP1 (insulin like growth factor binding protein 1)
- IL15RA (interleukin 15 receptor subunit alpha)
- JUN (Jun proto-oncogene, AP-1 transcription factor subunit)
- LRRC17 (leucine rich repeat containing 17)
- LSP1 (lymphocyte specific protein 1)
- MSX1 (msh homeobox 1)
- NFKBIA (NFKB inhibitor alpha)
- NNMT (nicotinamide N-methyltransferase)
- PLAUR (plasminogen activator, urokinase receptor)
- S100A1 (S100 calcium binding protein A1)
- SMTN (smoothelin)
